GO term: Golgi to vacuole transport
Species: Danio rerio
Database: Gene Ontology annotations
Description: The directed movement of substances from the Golgi to the vacuole.
Identifier: GO:0006896
Synonyms: Golgi to vacuole vesicle-mediated transport
Parent terms: is a post-Golgi vesicle-mediated transport; is a vacuolar transport
Child terms with annotated genes: Golgi to lysosome transport (1)
Aspect: biological process
Evidence codes: IBA biological aspect of ancestor

Genes annotated directly: involved in, IBA (4):
ap1m1, ap2m1a, ap2m1b, vti1a

Further genes annotated to more specific terms (1):
- ankfy1 (ankyrin repeat and FYVE domain containing 1)
